Set: benign breast phyllodes tumor
Species: Homo sapiens
Database: Harmonizome dataset DISEASES Text-mining Gene-Disease Association Evidence Scores
Set type: disease
Association: gene-disease associations from automated text-mining of biomedical literature
Measurement: association by text-mining

Genes (25):
NEK8 PGR S100A10 LALBA TP53 DES MKI67 AGO2 PPT1 MIB1 KRT8 KLK3 ALPG ALPP ALPL CD72 FGFR1 FGF1 ITGA2 ESR1 IGF2 CD34 SPP1 GFAP NR3C1
